Organism: Homo sapiens
Source: Harmonizome dataset DisGeNET Gene-Disease Associations
Set type: disease
Association: gene-disease associations curated from genetic association studies
Measurement: genetic association by data aggregation from genome-wide association and other genetic association studies

Genes (7):
- AFP (alpha fetoprotein)
- KITLG (KIT ligand)
- KPNA2 (karyopherin subunit alpha 2)
- KRIT1 (KRIT1 ankyrin repeat containing)
- TSPY1 (testis specific protein Y-linked 1)
- TSPY10 (testis specific protein Y-linked 10)
- TSPY3 (testis specific protein Y-linked 3)

Set: Malignant Germ Cell Neoplasm
Link: https://www.disgenet.org/browser/0/1/0/C4048549
